Organism: Homo sapiens
Source: Enrichr library Rummagene transcription factors
Set type: gene sets mined from supplementary tables of open-access papers
Resource: https://rummagene.com/

Genes (19):
- TAF1D (TATA-box binding protein associated factor, RNA polymerase I subunit D)
- TAF2 (TATA-box binding protein associated factor 2)
- TAF8 (TATA-box binding protein associated factor 8)
- TAF11 (TATA-box binding protein associated factor 11)
- TAF1B (TATA-box binding protein associated factor, RNA polymerase I subunit B)
- TAF10 (TATA-box binding protein associated factor 10)
- TAF4 (TATA-box binding protein associated factor 4)
- TAF6 (TATA-box binding protein associated factor 6)
- TAF9B (TATA-box binding protein associated factor 9b)
- TAF9 (TATA-box binding protein associated factor 9)
- TAF13 (TATA-box binding protein associated factor 13)
- TAF7 (TATA-box binding protein associated factor 7)
- TAF1C (TATA-box binding protein associated factor, RNA polymerase I subunit C)
- TAF12 (TATA-box binding protein associated factor 12)
- TAF5 (TATA-box binding protein associated factor 5)
- TAF1L (TATA-box binding protein associated factor 1 like)
- TBP (TATA-box binding protein)
- TAF4B (TATA-box binding protein associated factor 4b)
- TAF1 (TATA-box binding protein associated factor 1)

Gene set: PMC8564675-mmc2.xlsx-201703-TBP Inter-1-Subunit1 TBP
Study: PMC8564675
